Gene list: Mental retardation X-linked 14
Species: Homo sapiens
Database: Enrichr library Rare Diseases GeneRIF ARCHS4 Predictions
Set type: genes associated with a disease
Resource: https://www.ncbi.nlm.nih.gov/gene/about-generif

Genes (200):
ABCA2, ABR, ACAP3, ADAM11, ADCY1, ADD1, ADGRB2, ADGRL1, AFF4, AGAP1, AGAP3, AK5, ANKRD52, AP2B1, AP3D1, APBB1, APLP1, APP, ARF3, ARHGAP21, ARHGAP35, ARHGEF25, ASPNAT, ATN1, ATP1A3,
ATP2B2, ATP6V0A1, ATP9A, ATXN7L3, B4GALNT4, BCL2L2, BRSK1, BSN, CADM3, CALM3, CAMK2A, CAMKK2, CAMTA2, CDC42BPB, CDK16, CEP170B, CHD3, CHN1, CIC, CLIP3, CLSTN3, CNTNAP1, CPLX1, CPLX2, CTIF,
DAB2IP, DCTN1, DIRAS1, DLG4, DNAJB2, DNAJC5, DNAJC6, DNM1, DOCK3, DYNC1H1, DYNC1LI2, DYNLL2, EPB41L1, FAIM2, FAM131B, FAM168A, FAM168B, FBXL16, FBXL19, FBXO41, GABBR1, GABRD, GBF1, GDI1, GIT1,
GNAO1, GNB1, GNL1, GRIN1, HCN2, HECTD4, HPCAL4, HUWE1, INTS1, KCNA2, KCNC1, KCNC3, KCNJ9, KCNQ2, KIF1A, KIF1B, KIF3C, KIF5A, KLC2, LARP1, LGI3, LMTK3, LYNX1, MAP1A, MAP3K10,
MAP4, MAPK8IP1, MAPK8IP2, MAPK8IP3, MAPRE3, MEGF8, MGAT5B, MINK1, MLLT1, MPRIP, MTCL2, MTSS2, MTURN, NAPB, NCDN, NCOR2, NCS1, NDFIP1, NDRG4, NEURL4, NFE2L1, NGEF, NISCH, NLGN2, NPTX1,
NPTXR, NRXN2, NYAP1, PACSIN1, PAFAH1B1, PDZD4, PHYHIP, PI4KA, PIP5K1C, PKD1, PPFIA3, PPFIA4, PPP2R2C, PPP2R5B, PPP3R1, PREPL, PRPF8, PRR12, PRRC2A, PRRC2B, PTPRS, RAB3A, RAB6B, RAI1, RAP1GAP,
RIMS3, RNF187, RP5-1187M17.10, RUSC2, SBF1, SCAF1, SCAMP5, SCRN1, SEPTIN3, SEPTIN5, SGSM2, SKI, SLC17A7, SLC22A17, SLC25A23, SLC6A17, SLC8A2, SNAP25, SNAP91, SNPH, SORT1, SPTAN1, SPTBN1, SPTBN2, SPTBN4,
SREBF2, SRRM2, STX1B, STXBP1, SV2A, SYN1, SYN2, SYNGAP1, SYP, SYT1, TAOK2, TEF, THRA, TMEM151B, TMOD2, TNPO2, TOM1L2, TPPP, TRIO, TUBB4A, UBA1, UNC13A, YWHAG, ZC3H7B, ZFYVE9
